Organism: Homo sapiens
Source: Enrichr library Virus-Host PPI P-HIPSTer 2020
Set type: human proteins that interact, or are predicted to interact, with a virus or viral protein
Resource: http://phipster.org/

Genes (42):
- ARRB2 (arrestin beta 2)
- ATM (ATM serine/threonine kinase)
- BRCA1 (BRCA1 DNA repair associated)
- CHD1 (chromodomain helicase DNA binding protein 1)
- CHD4 (chromodomain helicase DNA binding protein 4)
- CHD6 (chromodomain helicase DNA binding protein 6)
- CHD7 (chromodomain helicase DNA binding protein 7)
- CHD9 (chromodomain helicase DNA binding protein 9)
- DDX1 (DEAD-box helicase 1)
- DDX10 (DEAD-box helicase 10)
- DDX18 (DEAD-box helicase 18)
- DDX21 (DExD-box helicase 21)
- DDX27 (DEAD-box helicase 27)
- DDX28 (DEAD-box helicase 28)
- DDX3X (DEAD-box helicase 3 X-linked)
- DDX42 (DEAD-box helicase 42)
- DDX47 (DEAD-box helicase 47)
- DDX5 (DEAD-box helicase 5)
- DDX50 (DExD-box helicase 50)
- DDX54 (DEAD-box helicase 54)
- DDX6 (DEAD-box helicase 6)
- DHX9 (DExH-box helicase 9)
- DICER1 (dicer 1, ribonuclease III)
- EIF4A1 (eukaryotic translation initiation factor 4A1)
- EIF4A3 (eukaryotic translation initiation factor 4A3)
- EP400 (E1A binding protein p400)
- GRB2 (growth factor receptor bound protein 2)
- HNRNPM (heterogeneous nuclear ribonucleoprotein M)
- HNRNPR (heterogeneous nuclear ribonucleoprotein R)
- INO80 (INO80 complex ATPase subunit)
- MAGOH (mago homolog, exon junction complex subunit)
- NUCLEOLIN (nucleolin multifunctional protein)
- PAICS (phosphoribosylaminoimidazole carboxylase and phosphoribosylaminoimidazolesuccinocarboxamide synthase)
- PDCD4 (programmed cell death 4)
- RAD54L2 (RAD54 like 2)
- SMARCA4 (SWI/SNF related BAF chromatin remodeling complex subunit ATPase 4)
- SMARCA5 (SNF2 related chromatin remodeling ATPase 5)
- STAT1 (signal transducer and activator of transcription 1)
- VCP (valosin containing protein)
- YWHAG (tyrosine 3-monooxygenase/tryptophan 5-monooxygenase activation protein gamma)
- YWHAQ (tyrosine 3-monooxygenase/tryptophan 5-monooxygenase activation protein theta)
- YWHAZ (tyrosine 3-monooxygenase/tryptophan 5-monooxygenase activation protein zeta)

Gene list: Yaba monkey tumor virus 88L
